protein-cysteine S-myristoyltransferase activity
Gallus gallus, Gene Ontology annotations

Catalysis of the transfer of a myristoyl (systematic name, tetradecanoyl) group to a sulfur atom on a cysteine residue of a protein molecule in the reaction: tetradecanoyl-CoA + L-cysteinyl-[protein] = CoA + S-tetradecanoyl-L-cysteinyl-[protein].

Identifier: GO:0019705
Parent terms: is a myristoyltransferase activity; is a protein-cysteine S-acyltransferase activity
Aspect: molecular function
Evidence codes: IEA electronic annotation

Genes annotated directly (1):
- ZDHHC2 (zinc finger DHHC-type containing 2): enables, IEA
